Organism: Homo sapiens
Source: DisGeNET, all sources
Class: Disease or Syndrome

Score 0.3 or more (1):
- FANCA (FA complementation group A)

Score 0.1 to 0.3 (23):
BRCA1, FANCC, FANCM, ZNF276, ATM, BRCA2, ERCC4, FANCD2, FANCF, FANCG, PRKN, RAD51, RAD51C, TNF, TP53, FAN1, FANCL, FANCI, MUL1, PALB2, BRIP1, SLX4, CBLL2

Score below 0.1, mostly text-mined (335):
BLM, CD34, FANCE, FUT1, UBE2T, ATR, CHEK1, FAH, IFNG, PARP1, COL11A2, RAD18, RUNX1, FANCB, SNU13, PCNA, RPS19, USP1, DLK1, FAAP20, ALDH2, H2AX, HPRT1, MLH1, NBN,
FAAP24, BACH1, COX4I1, CSF3, GH1, GYPA, HES1, HSP90AA1, IL3, IL6, MRE11, MSH2, NPM1, PTEN, UCN, DCLRE1A, RAD50, NLRP2, WDR48, DCLRE1B, ABL1, CASP3, CDK1, CTBP1, CTSB,
DDX11, TIMM8A, E2F1, ERCC1, GATA3, MSH6, IFNA1, IFNA13, IGF1, IL1B, ME1, KITLG, MMP9, OPRM1, PAK1, PMS2, POLD1, PPARG, MAPK1, PRTN3, RAD51D, SCT, SMARCA4, SOD2, STAT1,
TGFB1, TP53BP1, TXN, XRCC2, RNF8, MSC, PRDX6, KAT5, SYF2, UHRF1, REV1, MKS1, RFWD3, NLN, ATAD5, OPN4, ERVW-4, AAVS1, ACP1, ADH5, AFP, ALDH1A1, ANXA7, AR, ATRX,
BAX, BCL6, BCR, CASP8, CAT, CAV1, RUNX3, CCK, CCNB1, CD33, CD38, CD44, CD48, CD68, CDC42, CDH1, CDKN1A, CENPE, CCR7, CREBBP, CRK, MAPK14, CSF2, CTNNB1, CYP2A6,
CYP2B6, DAXX, DHFR, NQO1, DNA2, EIF4E, EPHB2, ERBB2, ERCC2, ERCC5, MECOM, EZH2, FEN1, FHIT, FOXF1, FLT3LG, FN1, FXN, FRA16D, MTOR, FRZB, FUS, XRCC6, GABRB1, GABRG1,
GFAP, GLRX, GOLGA4, GPX4, GSK3B, GYPB, GYPE, HIC1, HIF1A, HSPA4, ICAM1, IL2, IL3RA, IL10, INHBA, INSR, ITGB1, JAK2, KIT, STMN1, LMNA, LPL, SMAD4, MCM6, MECP2,
MEF2C, MEN1, MGMT, KMT2A, MMP2, MMP7, MRC1, MSH3, MTHFR, MYH2, MYH4, NCAM1, NME1, NOTCH1, PAX6, CHMP1A, PDGFRB, PFKFB3, SLC25A3, PHF1, PIN1, PMS1, PRKAA2, MAPK8, EIF2AK2,
PSMA7, PSPH, RAC1, RAD51B, RAD52, RB1, RBBP8, OPN1LW, REG1A, RELA, REV3L, RNF4, ATXN1, CCL3, SELP, SFRP1, SLC1A3, SOAT1, SPP1, SPTA1, SPTAN1, SPTBN1, STAT5A, STAT5B, SYT1,
TAP2, TBX1, TERC, TERF2, TH, TOP1, TP73, TPO, TRAF2, TTK, TYRO3, UBE2B, VCAM1, EZR, VIM, WEE1, WNT5A, WRN, WT1, XPA, XPC, XRCC3, XRCC4, XRCC5, ZNF236,
LEPQTL1, CXCR4, AIMP2, USP11, BRAP, CUL4B, PPM1D, CDK10, TNFSF10, GGH, CPNE3, MBD2, EXO1, MAPKAPK2, RECQL4, GRAP2, TBPL1, VPS9D1, TELO2, SH2B3, DNM1L, PTPRU, EDIL3, RACK1, MAD2L2,
AHSA1, PLK2, PPARGC1A, IMMT, FSTL1, CHEK2, DKK1, BRMS1, RNF19A, SETBP1, POLDIP2, PHGDH, SNX5, HPGDS, BABAM1, GPR132, DONSON, TLR7, TLR8, ZBTB7A, GINS2, UIMC1, IMMTP1, CT55, PARPBP,
MCM10, IL17RB, ATF7IP, PAG1, RETN, SLC12A9, PCBP4, TIGAR, SALL4, UBL5, PKNOX2, GORASP1, EFCAB6, WNK1, ELOVL6, FSD1, NEIL1, FAAP100, ARHGAP24, BCL2L12, FSD1L, USP48, FAM120B, BMF, MTDH,
ROMO1, RNF168, CENPX, RRDX, MIR146A, MIR181C, MIR34A, XRCC6P5, TCF4, DEL11P13

Disease: FANCONI ANEMIA, COMPLEMENTATION GROUP A (disorder)
UMLS: C3469521
